cortical granule
Macaca mulatta, Gene Ontology annotations

A secretory vesicle that is stored under the cell membrane of an egg. These vesicles fuse with the egg plasma membrane as part of egg activation and are part of the block to polyspermy.

Identifier: GO:0060473
Parent terms: is a secretory granule
Aspect: cellular component
Evidence codes: IEA electronic annotation

Genes annotated directly: located in, IEA (6):
MYH9 MYH11 HEXB ASTL PADI6 CALR
